Crohn's disease
Homo sapiens, Alliance of Genome Resources disease annotations

An intestinal disease that involves inflammation located in intestine.

Identifier: DOID:8778
Synonyms: Crohn's disease of colon; Crohn's disease of large bowel; Crohn's enteritis; Crohn disease; Crohns disease; granulomatous colitis
Parent terms: is a inflammatory bowel disease
Child terms with annotated genes: ileitis (4)
Evidence codes: IAGP association of genotype and phenotype; IDA direct assay; IEA electronic annotation; IEP expression pattern; IMP mutant phenotype

Associated genes (70):
- HLA-DQB1 (major histocompatibility complex, class II, DQ beta 1): implicated, IAGP PMID:29358886
- PON3 (paraoxonase 3): marker, IEP PMID:17664137
- GPX1 (glutathione peroxidase 1): marker, IEP PMID:20186929
- CRP (C-reactive protein): marker, IEP PMID:22421709
- ABCB1 (ATP binding cassette subfamily B member 1): implicated, IAGP PMID:15505619
- IFNG (interferon gamma): marker, IEP PMID:28070144
- APOA4 (apolipoprotein A4): marker, IEP PMID:17206692
- TNFRSF1A (TNF receptor superfamily member 1A): marker via orthology, IEA based on Tnfrsf1a (Rno)
- VEGFA (vascular endothelial growth factor A): marker, IEP PMID:19013462
- FCGR2A (Fc gamma receptor IIa): implicated, IAGP PMID:20848524
- JAK2 (Janus kinase 2): implicated, IAGP PMID:22269120
- ICAM1 (intercellular adhesion molecule 1): implicated, IAGP PMID:15638228
- ADIPOQ (adiponectin, C1Q and collagen domain containing): marker, IEP PMID:16432373
- BGLAP (bone gamma-carboxyglutamate protein): marker, IEP PMID:22535626; IEP PMID:21482072
- SLC22A5 (solute carrier family 22 member 5): implicated, IAGP PMID:15107849
- PLAUR (plasminogen activator, urokinase receptor): marker, IEP PMID:21114432
- F13A1 (coagulation factor XIII A chain): marker, IEP PMID:7611208
- PBRM1 (polybromo 1): marker, IEP PMID:28940253
- COL6A3 (collagen type VI alpha 3 chain): marker, IEP PMID:32245981
- GC (GC vitamin D binding protein): implicated, IAGP PMID:21832969
- GSTM1 (glutathione S-transferase mu 1): implicated, IAGP PMID:26604430
- SLC11A1 (solute carrier family 11 member 1): implicated, IAGP PMID:11929588; IAGP PMID:18454481; IAGP PMID:17131479; 2 more
- HLA-DPA1 (major histocompatibility complex, class II, DP alpha 1): implicated, IAGP PMID:12073072
- PTGS2 (prostaglandin-endoperoxide synthase 2): marker via orthology, IEA based on Ptgs2 (Rno)
- SCNN1A (sodium channel epithelial 1 subunit alpha): marker via orthology, IEA based on Scnn1a (Rno)
- CD40 (CD40 molecule): marker, IEP PMID:20133813 | implicated, IAGP PMID:20634952
- HFE (homeostatic iron regulator): implicated, IAGP PMID:27115882
- SCNN1B (sodium channel epithelial 1 subunit beta): marker via orthology, IEA based on Scnn1b (Rno)
- F2 (coagulation factor II, thrombin): marker, IEP PMID:21593018; IEP PMID:21287673
- NOD2 (nucleotide binding oligomerization domain containing 2): implicated, IAGP PMID:11385576; IAGP PMID:21983784; IAGP
- THBD (thrombomodulin): marker, IEP PMID:17557119
- IL23R (interleukin 23 receptor): implicated, IAGP PMID:17068223
- OCLN (occludin): implicated, IDA PMID:21748286
- TNF (tumor necrosis factor): implicated, IMP PMID:11321389 | marker via orthology, IEA based on Tnf (Rno)
- SELL (selectin L): implicated, IAGP PMID:19212205
- ALPI (alkaline phosphatase, intestinal): marker, IEP PMID:22783049
- CYP3A5 (cytochrome P450 family 3 subfamily A member 5): marker, IEP PMID:16917230
- IL6 (interleukin 6): implicated, IAGP
- LRRK2 (leucine rich repeat kinase 2): implicated, IAGP PMID:21983832
- FGF7 (fibroblast growth factor 7): marker, IEP PMID:9358773
- APLN (apelin): marker, IEP PMID:17391779
- KDR (kinase insert domain receptor): marker, IEP PMID:19013462
- EFS (embryonal Fyn-associated substrate): implicated via orthology, IEA based on Efs (Mmu)
- FGA (fibrinogen alpha chain): marker, IEP PMID:19683480
- MKI67 (marker of proliferation Ki-67): implicated, IDA PMID:21364546
- PON1 (paraoxonase 1): marker, IEP PMID:17664137
- BPI (bactericidal permeability increasing protein): implicated, IAGP PMID:15758620
- VIPR1 (vasoactive intestinal peptide receptor 1): marker, IEP PMID:17611633
- CHRNA7 (cholinergic receptor nicotinic alpha 7 subunit): marker, IEP PMID:27051591
- FCGR3A (Fc gamma receptor IIIa): implicated, IAGP PMID:14987319
- PGF (placental growth factor): marker, IEP PMID:17980128
- MADCAM1 (mucosal vascular addressin cell adhesion molecule 1): implicated via orthology, IEA based on Madcam1 (Rno)
- STAT3 (signal transducer and activator of transcription 3): implicated, IAGP PMID:20109474; IAGP PMID:22269120
- PRF1 (perforin 1): implicated, IDA PMID:22021194
- GSTT1 (glutathione S-transferase theta 1): implicated, IAGP PMID:17565649
- IL21R (interleukin 21 receptor): implicated, IAGP PMID:22021194
- MIR21 (microRNA 21): marker, IEP PMID:25144570
- AQP7 (aquaporin 7): marker, IEP PMID:15338270
- ALOX12 (arachidonate 12-lipoxygenase, 12S type): marker, IEP PMID:7679252
- IL10 (interleukin 10): implicated, IDA PMID:11113068
- ESR2 (estrogen receptor 2): marker, IEP PMID:21252046
- UGT1A1 (UDP glucuronosyltransferase family 1 member A1): implicated, IAGP PMID:22398043
- TNFRSF1B (TNF receptor superfamily member 1B): marker via orthology, IEA based on Tnfrsf1b (Rno)
- PTPN22 (protein tyrosine phosphatase non-receptor type 22): implicated, IAGP PMID:18587394
- PIKFYVE (phosphoinositide kinase, FYVE-type zinc finger containing): implicated via orthology, IEA based on Pikfyve (Mmu)
- DUOX2 (dual oxidase 2): marker, IEP PMID:19759286
- FUT2 (fucosyltransferase 2 (H blood group)): implicated, IAGP PMID:28167958
- MIR155 (microRNA 155): marker, IEP PMID:29325325; IEP PMID:30927737; IEP PMID:29668922; 1 more
- MBL2 (mannose binding lectin 2): implicated, IAGP PMID:21702710
- CLDN1 (claudin 1): implicated, IDA PMID:21748286

Shown not to apply (2):
- NOD2 : not implicated, IAGP PMID:21155887
- SLC11A1 : not implicated, IAGP PMID:17385031; IAGP PMID:15757519

Further genes annotated to more specific terms (4):
IL17A, SERPINA1, TLR2, TLR4
